selenite:proton symporter activity
Saccharomyces cerevisiae S288C, Gene Ontology annotations

Enables the transfer of a solute or solutes from one side of a membrane to the other according to the reaction: selenite(out) + H+(out) = selenite(in) + H+(in).

Identifier: GO:0097079
Synonyms: selenite:H+ symporter activity; selenite:hydrogen symporter activity
Parent terms: is a solute:proton symporter activity
Aspect: molecular function
Evidence codes: IDA direct assay; IMP mutant phenotype

Genes annotated directly (2):
- JEN1 (monocarboxylate/H+ symporter): enables, IMP PMID:20861301
- PHO84 (phosphate transporter PHO84): enables, IDA PMID:20688911; IMP PMID:20688911
